Organism: Mus musculus
Source: miEAA, GO Annotations indirect mature

microRNAs (4):
mmu-miR-29b-1-5p mmu-let-7b-5p mmu-miR-29a-3p mmu-miR-149-5p

microRNA set: platelet-derived growth factor beta-receptor activity (GO:0005019)
